Organism: Drosophila melanogaster
Source: Gene Ontology annotations
Aspect: molecular function
Evidence codes: IBA biological aspect of ancestor

Genes annotated directly (1):
- Sesn (Sestrin): enables, IBA

GO term: L-leucine binding
Binding to L-leucine, 2-amino-4-methylpentanoic acid.
Identifier: GO:0070728
Parent terms: is a amino acid binding; is a carboxylic acid binding; is a cation binding
